Relations of Homo sapiens IRF9 in MSigDB transcription factor motif sets, through Pathway Commons

IRF9 has its expression controlled by ARNT; FOXO4; IRF1; LEF1; MAX; MYC; PAX4; PBX1; STAT1; STAT2; STAT5A; STAT5B; ZIC2.